GO term: regulation of aldosterone biosynthetic process
Species: Mus musculus
Database: Gene Ontology annotations
Description: Any process that modulates the frequency, rate or extent of the chemical reactions and pathways resulting in the formation of aldosterone.
Identifier: GO:0032347
Parent terms: is a regulation of ketone biosynthetic process; is a regulation of aldosterone metabolic process; is a regulation of steroid hormone biosynthetic process; is a regulation of alcohol biosynthetic process
Regulates: regulates aldosterone biosynthetic process
Child terms with annotated genes: negative regulation of aldosterone biosynthetic process (4); positive regulation of aldosterone biosynthetic process (3)
Aspect: biological process
Evidence codes: IEA electronic annotation; ISO sequence orthology; ISS sequence or structural similarity

Genes annotated directly (1):
- Clcn2 (chloride channel, voltage-sensitive 2): involved in, ISS; IEA; ISO

Further genes annotated to more specific terms (7):
- Bmp5 (bone morphogenetic protein 5)
- Dab2 (disabled 2, mitogen-responsive phosphoprotein)
- Wnt4 (WNT family member 4)
- Bmp6 (bone morphogenetic protein 6)
- Dkk3 (dickkopf WNT signaling pathway inhibitor 3)
- Bmp2 (bone morphogenetic protein 2)
- Rest (RE1-silencing transcription factor)
